Organism: Homo sapiens
Source: ChEA3 tissue library, fibroblast
Content: genes co-expressed with the factor in samples of this tissue

Co-expressed genes (300):
EP300, TICRR, CASC3, SCAF4, CNOT1, SMARCC1, HNRNPA3, ZBTB39, NUCLEOLIN, MED14, CBL, RP11-328J14.2, SRRM2, SPRY4, GGA2, CTD-2017D15.1, CTD-2195M18.2, RBPMS2, CKMT1A, CTB-10G5.1, XPO7, SAP130, LARP1, KMT2D, UBAP2L,
HNRNPA1, POM121C, ARID1A, PROSER1, AMZ1, EMX1, NASP, XPO5, PRPF8, NUP188, RP11-766H1.1, RCC2, JPH1, HLA-DPB2, PPRC1, PAICS, PCMTD1P7, NUP153, SETD5, SRCAP, LEMD1, AFDN, NUP214, SMG7, RFX7,
CHD7, STK35, HLA-DPA3, CHAMP1, CKMT1B, GABRQ, NR6A1, CLN6, PPAT, FBL, NOLC1, DUSP16, PRRC2C, RFWD3, LIN28B, ACACA, PHB1P2, BCL9, NKAIN1, ESRP1, IGF2BP1, SMARCD1, ILF3, INPP5F, POGZ,
RAB25, ANP32A, RP5-1155K23.4, SNRNP200, WBP11, CDC25A, NSD1, PROM1, SRSF2, DDX18, B3GALT5, NCOA5, DGKK, VANGL2, AC074141.1, CYCSP23, BEX2, MDC1, EIF4EBP2, MAT2A, TRIM24, FAM241B, SEMA4D, PHF21B, HUWE1,
SPEN, AGO2, TRRAP, PHC1P1, HNRNPAB, GABRP, MTMR12, HCFC1, POU2F1, CREBBP, CDK12, POM121, DDX39B, RP11-520B13.8, HTT, HSD11B2, WNK1, ATXN2L, CBX1, HNRNPA2B1, BCOR, ANAPC1, AFF1, ARHGEF7, DROSHA,
GPR19, MAPK4, SLC2A3P1, CBX5, CPSF7, TTLL4, GRIP1, FOXK2, MED1, PATL1, POLR2A, AK4, SIN3A, AIF1, TDRP, RP11-1259L22.2, PRRC2A, HNRNPH3, PCBP2, HCN4, FNBP1L, ARHGAP19, PTBP1, MARK1, CKAP5,
HMGB3, HSPD1, SEPHS1, PNN, MAML1, TCF7L1, TAS2R6P, RBM12, MYBL2, GTF3C4, COBL, EPHX3, NUP205, USP36, RBM33, RP11-255A11.4, PROK2, PLCH1, SLC7A3, LINGO1, AIF1L, STRBP, WFDC2, ALG1L12P, BMS1,
PIP5K1A, AMER1, HIC2, ADD2, CRIPTO, SYT6, FABP6, USP44, MYO3A, LRRN1, TRIM71, ORC1, ATP1A1, PDPR, POLE, CRKL, QARS, HNRNPD, ATP11A, KDM1A, TJP1, QSER1, EPB41, PARP1, PSME3,
VWDE, SBK1, SYT2, GABRB3, CUX2, SF3B3, RP5-862P8.2, KLHL23, CAMKV, TARDBP, RPS6KA1, ESPL1, PAK1, KDM6A, MCM3, LRP8, PPM1G, TCF15, AC109631.1, PELP1, SSRP1, YTHDF1, AC005094.2, CHERP, HAS3,
HASPIN, TWNK, PABPC1, HTR7, SF3A1, CAD, SPMIP4, TESMIN, RP11-506H20.2, ZBED4, CDCA5, B4GALT5, POLA1, ZMYM3, KLHL4, VRTN, HOOK1, BEND3, EPCAM, MEX3A, ARID3B, TTC9, ABI2, FANCI, PBX2,
HSP90AB1, SEC14L1, HMX2, BUB1B, ERO1B, NUP160, GGA3, ALMS1, ADAM22, DSG2, LSM14A, PHLPP1, TET1, CBX2, TOX3, GATAD2B, RP11-365D9.1, PDE7A, ACVR2B, SMIM24, FKBP4, C13orf42, NR2C2, PRSS42P, DDX11,
CLCP1, GINS1, RBM11, RNF44, HPR, KDF1, MCM4, NUP210, RMI2, MRPS18AP1, ZNF462, BPTF, ZNF592, NONO, FANCA, JPT2, L1TD1, RP11-364B14.3, USP7, DTL, MAL2, PTPRZ1, CECR2, RASL11B, DEPDC1B

Transcription factor: PLAGL2 (PLAG1 like zinc finger 2)
